spermatogenic failure 100
Rattus norvegicus, Alliance of Genome Resources disease annotations

A spermatogenic failure characterized by male infertility due to asthenoteratozoospermia resulting from multiple morphologic abnormalities of the sperm flagella that has material basis in homozygous or compound heterozygous mutation in the DNAH12 gene on chromosome 3p14.

Identifier: DOID:0070729
Synonyms: SPGF100
Parent terms: is a autosomal recessive disease; is a spermatogenic failure
Evidence codes: IEA electronic annotation

Associated genes (1):
- Dnah12 (dynein, axonemal, heavy chain 12): implicated via orthology, IEA based on DNAH12 (Hsa)
